Organism: Homo sapiens
Source: Harmonizome dataset CCLE Cell Line Gene Expression Profiles
Set type: cell line
Association: gene-cell line associations by differential expression of gene across cell lines
Measurement: gene expression by microarray

High expression (443):
ZNF789, SUOX, APLN, TRIM36, PTPRB, PLA2G3, PON1, KLK4, FOXRED1, PBLD, CHPT1, ZBTB10, CHRNE, TRIM35, ENDOG, SLC68A1, SSX3, FAM111B, TIRAP, MMAB, WDR17, CDK10, SMPDL3A, ALDH3A2, DAZAP2,
CMC2, PPFIA3, FKBP5, ATP5IF1, AKAP9, PPP3CA, AIMP1, ACADL, DPPA5, GLYATL1, MMAA, DOCK8-AS1, WDR24, KCMF1, MTERF4, SEC11A, THAP5, HEBP2, ATPAF1, C19orf48P, PXMP2, USP54, POU6F1, FBXL15, GNMT,
CSRNP2, HES7, PLA2G7, CFAP69, SRRM4, MPC2, RABL6, ARL1, ALDH6A1, GALNT7, SLC10A7, ARHGEF37, ATP5MF, CCDC25, RGS2, ALG10B, SNRPE, C8orf82, SLC17A7, MICOS10, GPN3, AMD1, ASB9, LOC93622, PGAM2,
KLK2, NKX3-1, SPINK1, GUCY1A2, MYNN, MCCC2, UNC119B, LIN7B, RAMP1, CRELD2, PPP3CA-DT, ANG, TRAPPC13, STEAP2, SLAIN2, OSGEPL1, FMC1, SYCP3, UGT2B15, FOLH1, GUCY2D, UNG, LRTOMT, ACRV1, BOLL,
SAXO5, GRIN3A, NPM2, NMB, DHRS13, KLK3, PTH2, TMED6, ADRA2A, FH, PA2G4, RTKN2, ECHS1, KLHDC9, CXCL13, NUP133, DEPDC4, MAPK11, PART1, HOXB13, MYBPC1, KLK15, COX18, HMGN5, CROT,
LGALS8-AS1, HAO1, NOS3, ZNF396, ZNF214, LRRC8A, CYB5D1, SIGMAR1, ZNF862, GSTA3, DUT, PPP3R2, ALB, CYP4F8, DDX53, ZSCAN10, DEFB132, CYP2C8, DDIT4L, MDC1, CREBL2, SRD5A3, NASP, ADAM1A, ADSS1,
NDUFA5, SNAPC5, TPTE, DBT, H2AZ1, IPO9, SPATA2L, HBM, TMEFF2, STUB1, ZBTB16, COX20, MARS2, AR, RRP15, PSMC2, PIGV, TRAM1L1, NDUFS2, SLC26A3, COX14, ARFGEF3, KHDRBS2, ECHDC2, PRAC2,
SAP30, GPX4, SLC11A2, KLRA1P, TMEM107, YJEFN3, RHOU, MAPK12, SEC22A, DCAF12L2, SLC13A3, LINC00324, TREX1, EDA, UQCR11, SGCZ, PIGM, NIPSNAP3A, FTO, CRACR2B, KANSL1L, POLI, NAA38, RLIG1, BEST2,
COMTD1, ZNF385B, MMUT, BEND3, HMGB2, TKFC, COA3, MANF, TMT1A, KLF15, GABRA1, RNASE4, PAXIP1, HAGHL, KLRD1, POU4F2, BPIFA4P, REEP4, ARID2, EPHX2, BCDIN3D, IVD, PPIP5K1, ESCO2, SSX5,
COQ3, SLC47A1, ISOC2, MB, MRPL24, TEX264, PAN2, OAZ3, MDH2, MAGEA1, SYT4, LSM4, ABHD1, TLCD1, TSFM, TP53TG1, ASIC3, NAT1, RPP25L, LOC100507520, LIN9, ATP5F1B, TBX3, PGC, C1orf35,
LGALSL, JPH3, C12orf57, SYT5, TMEM106C, TCTA, SELENOM, EXOC3L1, IDH1-AS1, MAP9, BLTP3B, PHF2P1, SLC17A4, CBLN2, RUSC1, CBX7, ELL2, CCR10, TMEM205, DPP7, GCK, STARD3NL, CYP51A1, UNC13B, LOC81691,
LMBR1, HAPLN2, AFF3, DCTN3, CTAG2, HDDC3, GINS3, ACTN2, THAP6, KIF12, GC, COQ7, NECAP1, AHI1-DT, TMEM54, ECSIT, CFAP91, NEK2, MPV17L2, GPR37, RAB33B, SLITRK1, METTL1, CDK19, ATF1,
UBE2T, NPRL2, DARS2, MPDU1, UGT2B4, CRNDE, MIR4453HG, ZDHHC8BP, CD320, GTSE1-DT, PPM1N, ZNF33A, CREB3L4, AMER3, CNKSR2, DTWD2, RBM8A, OCRL, ECH1, HGF, COQ5, BDP1, LPAR3, COX8A, PPIA,
SCUBE2, PRMT6, ATP5MC2, HSP90B1, LOC90246, ANGPTL3, DGKQ, IRX3, ANAPC5, NME5, STK16, NME3, C5, RBM11, ADH1B, DCTN6, ELF5, FYRD1, SPATA13, AFG3L1P, MIA2, SNRNP35, IARS2, PIGA, CCKBR,
SLC35F1, PTGR2, SLC27A3, GTPBP3, KISS1R, ABRACL, DECR2, GRM8, ATOH7, PEBP1, CFAP36, DNALI1, INPP5J, LINC00685, UQCC6, CCND1, HSD17B4, GLB1L, AIFM3, SARM1, PTCHD1, ETFDH, DCAKD, MED11, BCOR,
CBLL1, C2orf68, SYNE4, PRDX2, GRM3, RABL3, COPZ1, ZNF681, GALNT8, RAB17, TATDN3, ZNF620, SEPTIN7P2, ATG10, CCDC78, ZNF592, ZNF367, UNC13A, HSPB6, STEAP1, PANX3, SLC39A6, SEMA6A, HPGD, FKBP4,
CENPN, KLB, SPIC, BLOC1S1, FIS1, ZBTB41, B3GALNT2, SPA17, TMSB10, PBK, DYNLRB2, EBP, LINC00467, RALGAPA1, MLH1, GIN1, GLUD1, HOMEZ, KLK1, KANK3, NR2C2AP, C2CD5, MTERF2, RFC2, PASK,
APOH, DEMA1, HINT3, DNASE1L2, CDKN1B, GCG, BOLA3, STMN4, MTFP1, LOC100131347, TFAP2D, LOC100506730, CISD3, SELENOO, PRAC1, CCDC121, CLGN, NALF2

Low expression (218):
LOC644135 SLC39A13 CCDC82 UROC1 GORASP2 CYB5R4 RTN4 BTG4 JAK1 ZGPAT SUV39H1 TPST2 IFI6 UGCG SNN TBC1D23 LINC00597 SPATA24 DTX2 FBXO11 CRIPT POLR2D MSH3 OSTM1-AS1 HTR1D
ROBO4 HMGA1 VCAM1 STK4 KLF13 UBTD1 AGPAT4-IT1 STAT3 RNF145 CERK IGLV9-49 EDN3 STARD9 ZNF521 LDAH CCDC93 YY1AP1 PDS5B CMIP TGFBRAP1 PALM2AKAP2 FOXD2 PLEKHA2 DIRC3 KCNT1
MYO9B SFT2D1 AKIRIN2 ITGBL1 RAB3GAP1 COX7A2L RGS19 HLA-J CCDC27 HNRNPA3 RFX2 PLP2 IL17B KIF20B ADAMTS16 HMG20A IL13 FEZF2 QDPR FAM168B TIMM17B LCP2 C11orf87 MATN1 LOC100505718
PRB1 TSN PSPN SFTA1P GRAMD1A THG1L ERICH3 PYGB OSBPL9 CACNA1F METTL5 ARAP3 USP36 RASA3 B4GALT5 CCN6 ZNF785 NIFK TFE3 MSANTD1 EGFL6 CLASP1 CCSER1 OPTN RSF1
HLA-A MTX2 HS3ST3A1 UTRN CIMAP1C TERF1 PFKP ZNF319 APMAP ASAP1 CDIN1 ABCF1 FFAR1 ATF7IP FLT3LG ANXA2P2 BHLHE23 PGBDF HAR1A NFATC2 MIXL1 GANC TTC7A PSMD14 POFUT1
LOC340017 GJA4 TRIP12 TTPAL DNAJB6 ATP11A SP100 HCLS1 BID SGIP1 EXD1 ITCH OLFM4 TBC1D22B LOC100130691 SFT2D2 UBE2L6 TP53I3 NFIL3 LINC00052 AGPS PTPN4 HLA-F LOC100505622 CSN1S1
QSOX1 SLX9 FOSL2 HRC PEAK1 PRKD2 RALGAPA2 HSF1 ADCY7 UGGT1 RNF213 PCDHGC4 CCDC102A ABCD1 EIF2AK2 ADAM3A OTOS ARHGAP17 DDX18 ZSCAN1 FXYD5 HLA-B EXOC3 DEFB119 GALNT2
SLC11A1 KCNJ5-AS1 DYRK3 CDH26 VASP C1GALT1 LRRC8C-DT RCAN1 GM2A MCRIP1 PHF19 LINC00588 SEC14L1 ZBTB18 LOC100130111 FER1L6-AS1 SHFL GOSR2 PTGIS AMMECR1L KRT72 SLPI USB1 PARP6 ZNF197
SCN7A KRT10-AS1 NEK1 NOD1 DRC11 BHLHE40 MSLN EBI3 C8orf58 CSRP3 ERCC3 LILRB2 SOFU1 TTC1 FAM186A ARHGEF2 AHDC1 IL12B

Gene set: 22RV1
Human prostate carcinoma cell line; derived from a human prostate carcinoma xenograft (CWR22R) that was serially propagated in nude mice after castration-induced regression and relapse of the parental, androgen-dependent CWR22 xenograft. (BRENDA Tissue and Enzyme Source Ontology, BTO_0002999)
